Devic disease
Homo sapiens, Enrichr library Rare Diseases GeneRIF ARCHS4 Predictions

Set type: genes associated with a disease
Resource: https://www.ncbi.nlm.nih.gov/gene/about-generif

Genes (200):
ACP5, ACSL1, ADA2, ADGRE2, ADORA2A, ADPRH, AMPD3, AOAH, APOBR, APOL3, ARAP1, ARHGAP31, ARRB2, BCL3, C1QA, C1QB, C1QC, C3AR1, C5AR1, CAPG, CASP5, CCR1, CCR5, CCRL2, CD14,
CD163, CD274, CD4, CD40, CD53, CD68, CD84, CD86, CEBPB, CMKLR1, CREG1, CSF1R, CTSB, CTSD, CTSH, CTSS, CTSZ, CXCL16, CYBA, CYBB, CYP27A1, CYTH1, CYTH4, DHX58, DRAM1,
EFHD2, EHD1, EMILIN2, EPSTI1, FCER1G, FCGR2B, FCGRT, FERMT3, FLVCR2, FOLR2, FPR3, FTL, GBP2, GM2A, GNAI2, GPR132, GPR84, GRAMD1A, GRN, HCK, HCLS1, HELZ2, HK3, HLA-A, HLA-B,
HLA-DMB, HLA-DRB1, HLA-E, ICAM1, IFI30, IFI35, IFIT3, IFNGR2, IL10RA, IL15RA, IL1RN, IRF5, IRF7, IRF9, ITGAX, LACTB, LAMP1, LAP3, LAPTM5, LCP1, LCP2, LGALS9, LGMN, LILRB1, LILRB2,
LILRB3, LILRB4, LILRB5, LITAF, LY96, LYN, MAN2B1, MGAT1, MMP19, MMP9, MOB3C, MS4A7, MSC, MX2, MYO9B, NCF2, NCKAP1L, NFKB1, NFKB2, NFKBIE, NINJ1, NOD2, NPL, NR1H3, OAS2,
OASL, OGFR, OSCAR, PARP10, PARP12, PARP14, PFKFB3, PIK3AP1, PIK3R5, PILRA, PLAUR, PLEKHO1, PLEKHO2, PPM1M, PPP1R18, PRKCD, PSAP, PTAFR, RAB7B, RAPGEF1, RASSF4, RELB, RHOG, RNASE1, RNF19B,
RPS6KA1, SAMHD1, SBNO2, SECTM1, SIGLEC1, SIGLEC9, SIRPA, SLAMF1, SLAMF7, SLAMF8, SLC15A3, SLC2A6, SLC43A2, SLC7A7, SLCO2B1, SOCS3, SOD2, SPHK1, SPI1, SQOR, SRC, STAB1, STAT6, STX11, SUSD6,
TAP1, TBXAS1, TCIRG1, THEMIS2, TICAM1, TLR2, TLR8, TMBIM1, TMEM127, TNF, TNFAIP2, TNFAIP8, TNFRSF14, TNFRSF1B, TNIP1, TOM1, TPP1, TRAF1, TREM2, TYMP, TYROBP, UNC93B1, VAV1, VSIG4, ZC3H12A
